# microtubule binding (GO:0008017)

Organism: Drosophila melanogaster
Source: FlyEnrichr library GO Molecular Function 2018
Set type: genes annotated to a Gene Ontology molecular function

Genes (110):
alpha-Spec, apolpp, asp, awd, beta-Spec, bif, BuGZ, cana, capu, Cep135, CG10845, CG11584, CG14535, CG15306, CG17493, CG17528, CG18190, CG2955, CG31802, CG32318, CG32371, CG32564, CG7131, CG8176, chb,
CLIP-190, cmet, cnn, corn, cos, Cp190, DCTN1-p150, DCX-EMAP, dgt2, Drp1, Eb1, ens, futsch, gammaTub23C, Girdin, Grip128, Grip163, Grip75, Grip84, Grip91, hook, Incenp, jar, Jupiter, Kank,
kat-60L1, Kat60, kat80, Kebab, Khc, Khc-73, Kif19A, Kif3C, Klp10A, Klp31E, Klp3A, Klp54D, Klp59C, Klp59D, Klp61F, Klp64D, Klp67A, Klp68D, Klp98A, kst, Lis-1, lva, Map205, Map60, Mapmodulin,
mars, mei-38, Mink, Moe, msps, Mst27D, ncd, neb, Nin, nod, nudE, nuf, Opa1, Patronin, pav, pnut, pod1, Rsph3, Rsph4a, scra, shi, shot, spas, spir, stai,
stau, sub, t-Grip84, t-Grip91, tacc, tau, Tektin-A, Tektin-C, unc-104, wac
